# GAMT

Organism: Homo sapiens
Source: Harmonizome dataset Pathway Commons Protein-Protein Interactions
Set type: interacting protein
Association: protein-protein associations from low-throughput or high-throughput protein-protein interaction data
Measurement: association by data aggregation

guanidinoacetate N-methyltransferase. The protein encoded by this gene is a methyltransferase that converts guanidoacetate to creatine, using S-adenosylmethionine as the methyl donor. Defects in this gene have been implicated in neurologic syndromes and muscular hypotonia, probably due to creatine deficiency and accumulation of guanidinoacetate in the brain of affected individuals. Two transcript variants encoding different isoforms have been described for this gene. Pseudogenes of this gene are found on chromosomes 2 and 13. [provided by RefSeq, Feb 2012] (NCBI Entrez Gene Database, 2593)

Genes (6):
TERF2IP CSNK2B FOS POT1 UBC TERF1

Link: http://www.ncbi.nlm.nih.gov/gene/2593
